Organism: Bos taurus
Source: Gene Ontology annotations
Aspect: biological process
Evidence codes: IEA electronic annotation

Genes annotated directly (1):
- EDNRA (endothelin receptor type A): involved in, IEA

GO term: mesenchymal cell apoptotic process
Any apoptotic process in a mesenchymal cell. A mesenchymal cell is a loosely associated cell that is part of the connective tissue in an organism. Mesenchymal cells give rise to more mature connective tissue cell types.
Identifier: GO:0097152
Parent terms: is a apoptotic process
